Organism: Mus musculus
Source: Mouse Genome Informatics, Mammalian Phenotype annotations of single-gene genotypes

Genes whose perturbation gives this phenotype (1):
- Itga8 (integrin alpha 8): Itga8<tm1Lfr>/Itga8<tm1Lfr> PMID:19769957

Phenotype: adhesive atelectasis
alveolar collapse in the presence of patent airways, especially when surfactant is inactivated or absent, and is seen in newborn respiratory distress syndrome, acute radiation pneumonitis, or viral pneumonia
Identifier: MP:0010818
Synonyms: microatelectasis; nonobstructive atelectasis
Parent terms: is a atelectasis
